Curated Gene Ontology annotations of one organism
Evidence codes: ISS sequence or structural similarity

melanosome organization (biological process, GO:0032438)
- APOE (Apolipoprotein E): involved in, ISS

respiratory electron transport chain (biological process, GO:0022904)
- UQCRFS1 (Cytochrome b-c1 complex subunit Rieske, mitochondrial): involved in, ISS

Golgi apparatus (cellular component, GO:0005794)
- PRNP (Major prion protein): located in, ISS

external side of plasma membrane (cellular component, GO:0009897)
- CCR5 (C-C chemokine receptor type 5): located in, ISS

extracellular exosome (cellular component, GO:0070062)
- APOE: located in, ISS

extracellular region (cellular component, GO:0005576)
- APOC1B (Apolipoprotein C-I, basic form): located in, ISS
- APOC1A (Apolipoprotein C-I, acidic form): located in, ISS
- APOC2 (Apolipoprotein C-II): located in, ISS
- APOE: located in, ISS

extracellular vesicle (cellular component, GO:1903561)
- APOE: located in, ISS

membrane raft (cellular component, GO:0045121)
- PRNP: colocalizes with, ISS

mitochondrial inner membrane (cellular component, GO:0005743)
- COX4I1 (Cytochrome c oxidase subunit 4 isoform 1, mitochondrial): located in, ISS
- MT-CO2 (Cytochrome c oxidase subunit 2): located in, ISS
- COX8A (Cytochrome c oxidase subunit 8A, mitochondrial): located in, ISS

mitochondrion (cellular component, GO:0005739)
- UQCRFS1: located in, ISS
- MT-CO2: located in, ISS

multivesicular body, internal vesicle (cellular component, GO:0097487)
- APOE: located in, ISS

plasma membrane (cellular component, GO:0005886)
- CCR5: located in, ISS
- PRNP: located in, ISS

respiratory chain complex IV (cellular component, GO:0045277)
- MT-CO2: part of, ISS

C-C chemokine receptor activity (molecular function, GO:0016493)
- CCR5: enables, ISS

copper ion binding (molecular function, GO:0005507)
- PRNP: enables, ISS

cytochrome-c oxidase activity (molecular function, GO:0004129)
- MT-CO2: enables, ISS; contributes to, ISS

quinol-cytochrome-c reductase activity (molecular function, GO:0008121)
- UQCRFS1: enables, ISS

Organism: Theropithecus gelada
